Organism: Drosophila melanogaster
Source: FlyBase phenotype annotations (phenotypic class, or the anatomical structure affected) (part 3 of 4)
Aspect: phenotypic class

Genes whose perturbation gives this phenotype, continued:
- Yif1 (Yip1-interacting factor 1): Yif1<doc-16> PMID:34721959
- bru1: bru1<QB> (dominant, maternal effect, partially) PMID:12538512
- ogre: ogre<5>
- chn: chn<1> PMID:16763555; chn<k04218> (recessive) PMID:7789767
- S: S<X155> (recessive) PMID:8224548; S<k09530> (recessive) PMID:7789767; S<606> (recessive) PMID:1672657; 13 more
- mbc: mbc<C1> (recessive) PMID:7635046; mbc<C2> (recessive) PMID:7635046; mbc<S4> (recessive) PMID:7635046; 1 more
- Fs(3)Dam: Fs(3)Dam<2> (maternal effect) PMID:2499514; Fs(3)Dam<1> (maternal effect) PMID:2499514
- X-185-37: X-185-37<X-185-37> (recessive)
- 3L-200-14: 3L-200-14<3L-200-14> (germline clone, non-rescuable maternal effect, recessive)
- EC2364: EC2364<EC2364> PMID:16507586
- ct: ct<L1> PMID:8375652; ct<kf-3> (recessive) PMID:2499512; ct<C145> (recessive) PMID:28306040; 2 more
- fs(2)mel1: fs(2)mel1<1> (maternal effect, recessive)
- gl(2L)50-27: gl(2L)50-27<2L-50-27> (germline clone, maternal effect, recessive) PMID:15166158
- Brr2 (Brr2 U5 snRNP complex subunit): Brr2<I24> (recessive) PMID:8601490
- fs(1)MY18: fs(1)MY18<1> (non-rescuable maternal effect, recessive)
- Syx18: Syx18<EY08095> (recessive) PMID:17267557
- squ: squ<HK35> (maternal effect, recessive) PMID:2492966
- l(1)G0277: l(1)G0277<G0277>
- Ddc (Dopa decarboxylase): Ddc<7> (recessive) PMID:826448
- Chro: Chro<71> PMID:16723739; Chro<612> PMID:16723739; Chro<8c> PMID:17540360
- Xpd: Xpd<hs.PR> (partially, heat sensitive) PMID:12853965
- aub (aubergine): aub<sting-3a> (non-rescuable maternal effect, recessive) PMID:9927466
- bsk: bsk<unspecified> (recessive); bsk<1> (recessive) PMID:9224721; bsk<2> (recessive) PMID:8946915; 5 more
- parvin: parvin<251> PMID:22454516; parvin<694> PMID:22454516
- Polr2B: Polr2B<3R-92-38> (germline clone, maternal effect, recessive); Polr2B<3R-92-38> (germline clone, maternal effect, recessive) PMID:15166158; Polr2B<3R-112-6> (germline clone, maternal effect, recessive) PMID:15166158; 2 more
- hep: hep<1> (rescuable maternal effect) PMID:11703947; hep<1> (recessive) PMID:9224721; hep<1> (recessive) PMID:10556069; 2 more
- ich: ich<206> (recessive) PMID:29309404; ich<543> (recessive) PMID:29309404
- ord: ord<ys91> (maternal effect) PMID:15126399
- spn-E: spn-E<hls-Δ125> (recessive) PMID:7590230
- hyx: hyx<w12-46> PMID:36223339; hyx<HT622> PMID:36223339; hyx<1> PMID:16630820; 1 more
- pnr: pnr<D1R+2> (recessive) PMID:8807299; pnr<D4R+6> (recessive) PMID:8807299; pnr<VX6> (recessive) PMID:8807299; 22 more
- dl: dl<2L-136-13> (germline clone, non-rescuable maternal effect, recessive); dl<2L-294-9> (germline clone, non-rescuable maternal effect, recessive); dl<2L-291-17> (germline clone, non-rescuable maternal effect, recessive); 12 more
- Sec61alpha: Sec61α<1> (recessive) PMID:20112345; Sec61α<Ebr165> (recessive) PMID:14668390
- rubb: rubb<1> (maternal effect, recessive) PMID:2492966
- bib: bib<unspecified> (recessive); bib<1> (neurogenic phenotype, recessive) PMID:28305500; bib<2> (neurogenic phenotype, recessive) PMID:28305500; 5 more
- Scr: Scr<1> (recessive) PMID:19293143; Scr<Wrv5> (recessive) PMID:1743486; Scr<unspecified> (recessive); 2 more
- noi: noi<C> (recessive) PMID:9528755; noi<D> (recessive) PMID:9528755; noi<A> (recessive) PMID:9528755
- zip: zip<mhc-c6.1> PMID:8422986; zip<mhc-c3.12> PMID:8422986; zip<mhc-c14> PMID:8422986; 16 more
- Cenp-C: Cenp-C<IR35> (recessive) PMID:16140985; Cenp-C<prl41> (recessive) PMID:16140985
- Papss (PAPS synthetase): Papss<2> PMID:40985336
- kay: kay<EY08232> (recessive) PMID:18571877; kay<unspecified> (recessive); kay<2> (recessive, heat sensitive) PMID:9405368; 4 more
- shot: shot<91k> (recessive) PMID:9832556; shot<SF20> (recessive) PMID:9832556; shot<HG25> (recessive) PMID:9832556; 4 more
- sna: sna<18> (recessive) PMID:2123463; sna<18> (recessive) PMID:8306879; sna<18> (recessive) PMID:3077351; 8 more
- Arl2: Arl2<Δ309> PMID:26953351; Arl2<Δ156> PMID:26953351
- pygo: pygo<F15> (maternal effect, recessive) PMID:12163411; pygo<F66> (maternal effect, recessive) PMID:12163411; pygo<F107> (maternal effect, recessive) PMID:12163411
- Prosalpha3: Prosα3<14042> PMID:38002990; Prosα3<3311> PMID:38002990
- CadN: CadN<M19> (recessive) PMID:9247265
- sgg: sgg<M11> (rescuable maternal effect) PMID:1335365; sgg<1> (maternal effect) PMID:2370008; sgg<M11> (germline clone, maternal effect, recessive) PMID:17179138; 3 more
- l(1)TK407: l(1)TK407<1> (recessive) PMID:1516819
- cnn: cnn<mfs8> (maternal effect, recessive) PMID:10357928; cnn<mfs3> PMID:19528326; cnn<mfs7> PMID:19528326; 7 more
- tub (tube): tub<1> (maternal effect, recessive) PMID:1899484; tub<2> (maternal effect, recessive) PMID:1899484; tub<R5.6> (maternal effect) PMID:8253071; 1 more
- oro: oro<1> (recessive)
- X-100-6: X-100-6<X-100-6> (germline clone, maternal effect, recessive) PMID:15166158; X-100-6<X-100-6> (germline clone, recessive, rescuable maternal effect)
- Claspin: Claspin<45> (maternal effect) PMID:22796626; Claspin<aq5> (maternal effect) PMID:22796626; Claspin<279> (maternal effect) PMID:22796626
- mat(2)cell-D: mat(2)cell-D<1> (maternal effect, recessive) PMID:2492966
- Cdc42: Cdc42<2> (non-rescuable maternal effect) PMID:23250210
- capu: capu<1> (abnormal dorsal/ventral axis specification, maternal effect, recessive) PMID:1377623; capu<1> (abnormal dorsal/ventral axis specification, maternal effect, recessive) PMID:2151612; capu<2L-91-5> (germline clone, non-rescuable maternal effect, recessive); 3 more
- l(1)G0478: l(1)G0478<G0478>
- mei-41: mei-41<D5> (recessive) PMID:10209095; mei-41<12C-20> (maternal effect, recessive) PMID:405273; mei-41<12-1483> (maternal effect, recessive) PMID:405273; 6 more
- knk: knk<unspecified> (recessive)
- Hira (hira): Hira<185b> (maternal effect) PMID:37943933; Hira<185b> (non-rescuable maternal effect, recessive); Hira<HR1> (maternal effect) PMID:17967064
- l(3)C106 (lethal (3) C106): l(3)C106<C106> (recessive) PMID:1627479
- CIAPIN1: Ciapin1<del47> (recessive) PMID:10673509
- spdo: spdo<S097002b> (recessive) PMID:9409832; spdo<K433> PMID:9550717; spdo<H7> PMID:9550717; 1 more
- bcd: bcd<6> PMID:15882623; bcd<6> PMID:16150708; bcd<3R-245-35> (germline clone, non-rescuable maternal effect, recessive); 3 more
- qless: qless<264> PMID:20889762; qless<109> PMID:20889762
- orb: orb<F343> (dominant, maternal effect, partially) PMID:12538512; orb<F303> (dominant, maternal effect, partially) PMID:12538512; orb<mel> (dominant, maternal effect, partially) PMID:12538512; 5 more
- Hsc70-3: Hsc70-3<G0341>
- kune (kune-kune): kune<C309> (recessive) PMID:20407131
- Ptpmeg2: Ptpmeg2<G0232>
- fliK: fliK<8> (recessive) PMID:2499512
- cac: cac<L13> (recessive) PMID:2499512; cac<20-3> PMID:19820706; cac<J> PMID:28742085; 2 more
- l(1)6Ed: l(1)6Ed<6> (recessive) PMID:17246118; l(1)6Ed<8> (recessive) PMID:17246118; l(1)6Ed<unspecified> (recessive) PMID:1963867; 8 more
- InR: InR<167> (recessive) PMID:7628438; InR<301> (recessive) PMID:7628438; InR<74> (recessive) PMID:7628438; 15 more
- l(1)TK108: l(1)TK108<1> (recessive) PMID:1516819
- Hr3: Hr3<W284X> PMID:20463884; Hr3<R107G> PMID:10419696; Hr3<G60S> PMID:10419696; 2 more
- stj: stj<DD131> (recessive) PMID:18171920; stj<DD131> PMID:19820706; stj<DD174> PMID:19820706; 2 more
- Tm1: Tm1<Thor-GFP> (recessive) PMID:19567471; Tm1<G5> (recessive) PMID:19567471; Tm1<S130510> (recessive) PMID:12867499
- 3R-196-22: 3R-196-22<3R-196-22> (germline clone, non-rescuable maternal effect, recessive)
- wg: wg<l-4>; wg<P> (recessive) PMID:8846894; wg<l-13> (recessive) PMID:9187086; 38 more
- Ras64B: Ras64B<Val14.hs> (maternal effect) PMID:2838380; Ras64B<Val14.hs> (maternal effect) PMID:8458578
- Egfr: Egfr<top-101> PMID:1425358; Egfr<top-101> PMID:2493993; Egfr<t2> (maternal effect) PMID:7925025; 109 more
- barr: barr<k14028> (recessive) PMID:8978614; barr<k14028> (recessive) PMID:7789767; barr<k04805> (recessive) PMID:8978614; 10 more
- zfh1 (Zn finger homeodomain 1): zfh1<5> (recessive) PMID:8097886; zfh1<13> (recessive) PMID:8097886; zfh1<8> (recessive) PMID:8097886; 13 more
- Su(hh)III: Su(hh)III<III> (recessive) PMID:11102373
- wol: wol<2> (germline clone, maternal effect, recessive); wol<unspecified> (germline clone, maternal effect, recessive) PMID:15166158; wol<1> (germline clone, maternal effect, recessive)
- Stat92E: Stat92E<3R-180-15> (germline clone, recessive, rescuable maternal effect); Stat92E<42> (recessive) PMID:9287210; Stat92E<3R-105-5> (germline clone, recessive, rescuable maternal effect)
- bves: bves<a.hs> (maternal effect, heat sensitive) PMID:17183463
- mat(2)ea-H: mat(2)ea-H<1> (non-rescuable maternal effect, recessive) PMID:2492966
- neb: neb<k00802> (recessive) PMID:8978614
- bie: bie<2> (non-rescuable maternal effect, recessive) PMID:2492966; bie<RO64> (non-rescuable maternal effect, recessive) PMID:2492966; bie<3> (non-rescuable maternal effect, recessive) PMID:2492966
- zda: zda<null> PMID:28904211
- zwi: zwi<unspecified> (recessive)
- Galphai: Gαi<P20> PMID:12925708
- fs(1)M8: fs(1)M8<1> (recessive, rescuable maternal effect) PMID:405273
- mcd2: mcd2<P561> (maternal effect) PMID:1634997; mcd2<P657> (maternal effect) PMID:1634997
- Ntan1: Ntan1<MI02644> PMID:30002129
- Dld: Dld<Δ> (recessive) PMID:39838082
- ftz: ftz<unspecified> (recessive); ftz<Rpl> (recessive) PMID:2276626; ftz<10> PMID:6421639; 6 more
- 3R-31-22 (3R-31-22): 3R-31-22<3R-31-22> (germline clone, non-rescuable maternal effect, recessive)
- bowl: bowl<1> (recessive) PMID:8670819; bowl<2> (recessive) PMID:8670819; bowl<3> (recessive) PMID:8670819; 1 more
- sn: sn<unspecified> (maternal effect, recessive) PMID:405273
- shd: shd<3> PMID:14610274; shd<2> PMID:14610274; shd<1>; 2 more
- Zw10: Zw10<4> (recessive) PMID:7914521; Zw10<4> (maternal effect) PMID:17246109; Zw10<16> (recessive) PMID:7914521; 1 more
- cra: cra<unspecified> (recessive)
- upd1: upd1<YC43> (recessive) PMID:1551578; upd1<YM55> (recessive) PMID:2499512; upd1<YC43> (recessive) PMID:9784499; 5 more
- X-156-10: X-156-10<X-156-10> (recessive)
- Ntf-2: Ntf-2<G0428>
- X-206-23: X-206-23<X-206-23> (recessive)
- Vha100-1: Vha100-1<unspecified> PMID:15907473; Vha100-1<2> (germline clone) PMID:15907473
- Fs(3)Bot: Fs(3)Bot<1> (maternal effect) PMID:2499514
- loco: loco<Δ13> (recessive) PMID:10079238; loco<Δ293> (recessive) PMID:10079238
- l(1)TK102: l(1)TK102<1> (recessive) PMID:1516819
- retn: retn<05096> (recessive) PMID:10477301; retn<02535> (recessive) PMID:10477301; retn<1> (partially, recessive, rescuable maternal effect) PMID:10477301; 1 more
- Pdk1: Pdk1<EP3091> (recessive) PMID:11344272
- Axn: Axn<S044230> (maternal effect) PMID:18561909
- fs(1)M29: fs(1)M29<3> (recessive, rescuable maternal effect) PMID:405273; fs(1)M29<2> (recessive, rescuable maternal effect) PMID:405273; fs(1)M29<6> (recessive, rescuable maternal effect) PMID:405273; 3 more
- shg: shg<J2B2> PMID:8598295; shg<Δβ> PMID:28219947; shg<ΔS+LK> PMID:28219947; 21 more
- Rme-8: Rme-8<A9> (recessive) PMID:15051737; Rme-8<C19> (recessive) PMID:15051737
- l(2)45ABa: l(2)45ABa<2> (recessive) PMID:8045382; l(2)45ABa<3> (recessive) PMID:8045382; l(2)45ABa<1> (recessive) PMID:8045382
- exu: exu<1> (maternal effect) PMID:1756733; exu<2> (maternal effect) PMID:1756733; exu<4> (maternal effect) PMID:1756733; 8 more
- l(2)51Da: l(2)51Da<l17> (heat sensitive) PMID:2249762
- hid: hid<A206> (recessive) PMID:1752422; hid<A22> (recessive) PMID:1752422; hid<05014> (recessive) PMID:10924470; 3 more
- l(3)3450-B: l(3)3450-B<A1> (recessive)
- mat(2)ea-D: mat(2)ea-D<1> (non-rescuable maternal effect, recessive) PMID:2492966
- puri: puri<V15> (recessive) PMID:9755209; puri<V4> (recessive) PMID:9755209
- lola: lola<k09901> (recessive) PMID:7789767; lola<F.znf> PMID:29212035; lola<F.stop> PMID:29212035
- kkv: kkv<JH9> (recessive) PMID:12019232; kkv<JH9> (recessive) PMID:15747378; kkv<DP14> (recessive) PMID:12019232; 8 more
- l(3)S101206b: l(3)S101206b<S101206b> (recessive) PMID:9409831
- Fs(3)Pud: Fs(3)Pud<1> (maternal effect) PMID:2499514
- baz: baz<4> (recessive); baz<4> (recessive) PMID:8698811; baz<EH747> (recessive) PMID:8608920; 5 more
- Pex19: Pex19<ΔF7> PMID:29282281
- Rab11: Rab11<j2D1> (recessive) PMID:16172984; Rab11<j2D1> (germline clone) PMID:11807042
- Gat: Gat<22-1> PMID:25033182
- dup: dup<a3> (recessive); dup<a4> (recessive); dup<a1> (recessive); 1 more
- Acsl: Acsl<4> PMID:10732682; Acsl<1> PMID:10732682; Acsl<2> PMID:10732682; 1 more
- spir: spir<2L-133-31> (germline clone, non-rescuable maternal effect, recessive); spir<2L-62-29> (germline clone, non-rescuable maternal effect, recessive); spir<2L-146-30> (germline clone, non-rescuable maternal effect, recessive); 4 more
- bop: bop<2L-370-1> (germline clone, non-rescuable maternal effect, recessive); bop<2L-261-5> (germline clone, non-rescuable maternal effect, recessive)
- Su(dpp)YE5 (Su(dpp)YE5): Su(dpp)YE5<YE5> (recessive) PMID:15972466
- fs(1)K10: fs(1)K10<unspecified> (maternal effect) PMID:7748793; fs(1)K10<X-152-23> (germline clone, non-rescuable maternal effect, recessive); fs(1)K10<X-85-7> (germline clone, non-rescuable maternal effect, recessive); 3 more
- mle: nap<X-165-25> (germline clone, maternal effect, recessive) PMID:15166158; nap<X-165-25> (germline clone, non-rescuable maternal effect, recessive)
- EC549: EC549<EC549> PMID:16507586
- twin: twin<GS8115> (maternal effect, partially) PMID:17050620; twin<GS12209> (maternal effect, partially) PMID:17050620
- erratic: erratic<1> (maternal effect, recessive) PMID:2492966
- Mgtor: Mgtor<k03905> PMID:15356261
- Uba5: Uba5<null> PMID:26872069; Uba5<KO> (male) PMID:38079206; Uba5<KO> (female, recessive) PMID:38079206
- bot: bot<QI> (recessive, rescuable maternal effect) PMID:2492966
- l(1)G0352: l(1)G0352<G0352>
- Fs(3)Hod: Fs(3)Hod<1> (maternal effect) PMID:2499514
- 3Cy(2)2: 3Cy(2)2<1> (recessive)
- vkg: veg<k03402> (recessive) PMID:7789767; veg<k01206> (recessive) PMID:7789767; veg<k17010> (recessive) PMID:7789767; 1 more
- fu (fused): fu<mH63> (germline clone, recessive) PMID:11572781; fu<10C> (maternal effect, recessive) PMID:3928800; fu<41> PMID:10457013; 4 more
- Pka-C1: Pka-C1<H2> (germline clone, recessive) PMID:11572781
- l(3)S049405a: l(3)S049405a<S049405a> (recessive) PMID:9409831
- X-195-35 (X-195-35): X-195-35<X-195-35> (recessive)
- Fs(3)Ava (Female sterile (3) Avar): Fs(3)Ava<1> (dominant, maternal effect) PMID:2499514
- l(2)44Dd: l(2)44Dd<1> PMID:10732682
- neur (neuralized): neur<11> (neurogenic phenotype, recessive) PMID:28305500; neur<2> (neurogenic phenotype, recessive) PMID:28305500; neur<3> (neurogenic phenotype, recessive) PMID:28305500; 7 more
- Fs(3)Ros: Fs(3)Ros<1> (maternal effect) PMID:2499514
- E(spl)m8-HLH: E(spl)m8-HLH<rv1> (neurogenic phenotype, recessive) PMID:28305500; E(spl)m8-HLH<rv2> (neurogenic phenotype, recessive) PMID:28305500; E(spl)m8-HLH<rv28> PMID:3109981; 2 more
- Dora: Dora<B> (maternal effect) PMID:36150386
- mys: mys<xR04> (recessive) PMID:28306040; mys<10> PMID:2340808; mys<ts1> (heat sensitive) PMID:1427041; 9 more
- put: put<51> (recessive, heat sensitive) PMID:9504926; put<62> (recessive, heat sensitive) PMID:9504926; put<10460> (recessive, heat sensitive) PMID:7697720; 6 more
- wal: wal<k14036> (recessive) PMID:9927461
- toto: toto<3-50> (recessive) PMID:8725239
- cau: cau<1> (recessive) PMID:8608920
- pho: pho<cv> (maternal effect, recessive) PMID:8313991
- crn (crooked neck): crn<4> (recessive) PMID:2499512; crn<4> (recessive) PMID:28306040; crn<4> (recessive) PMID:6437900; 5 more
- Bsg: Bsg<ex64> (recessive) PMID:15928045; Bsg<δ265> (recessive) PMID:15928045
- vri: vri<5R8.4> (maternal effect, recessive) PMID:9258679; vri<k03801> (maternal effect, recessive) PMID:9258679; vri<3> (maternal effect, recessive) PMID:9258679; 11 more
- zen: zen<4> PMID:6421639; zen<5> PMID:6421639; zen<1> (heat sensitive) PMID:6421639; 2 more
- Rab5: Rab5<2> PMID:12743108
- wech: wech<66> (recessive) PMID:18327251
- Dfd::Ubx: Dfd::Ubx<S1.hs> PMID:1350559; Dfd::Ubx<S3.hs> PMID:1350559; Dfd::Ubx<S5.hs> PMID:1350559
- nmo: nmo<adk1> (germline clone, maternal effect) PMID:12385750
- srw: srw<B5> (recessive) PMID:1618130; srw<B4> (recessive) PMID:1618130; srw<1> (recessive)
- Drp1: Drp1<D46> (recessive) PMID:8001779
- Vha16-1: Vha16-1<P16> PMID:15855386
- csw: csw<lf> (maternal effect, recessive) PMID:11014820
- ftz-f1: ftz-f1<ex5> (recessive) PMID:11060234; ftz-f1<03649> (non-rescuable maternal effect, recessive) PMID:9020364; ftz-f1<PL00739> (germline clone, maternal effect, recessive) PMID:12802016; 5 more
- Su(Sd)4a-2: Su(Sd)4a-2<4a-2> (recessive)
- fs(3)G1 (female sterile (3) of Gill): fs(3)G1<1> (maternal effect)
- Ca-beta: Ca-β<BN871> (recessive)
- TfIIA-S: TfIIA-S<E32> (recessive) PMID:8557194
- D: D<96> (recessive) PMID:8951062; D<r72> (recessive); D<87> (recessive) PMID:8951062
- fs(1)M56 (female sterile (1) M56): fs(1)M56<1> (recessive, rescuable maternal effect, heat sensitive) PMID:405273
- Cul3: Cul3<gft4> (recessive) PMID:2123463; Cul3<d577> (recessive) PMID:2123463; Cul3<gft6> (recessive) PMID:2123463; 4 more
- sisA: sisA<1> (female) PMID:1782877
- Nmt: Nmt<j1C7> (recessive) PMID:11139338
- ali: ali<2L-314-8> (germline clone, maternal effect, recessive) PMID:15166158
- 3R-64-22: 3R-64-22<3R-64-22> (germline clone, non-rescuable maternal effect, recessive)
- shf: shf<919> PMID:28305413
- e(y)3: e(y)3<EMSl> (recessive) PMID:18299390; e(y)3<EMSl> (recessive) PMID:15616585
- nau: nau<armGFP> (recessive) PMID:17376873
- pratf: pratf<PD> (maternal effect, recessive) PMID:2492966
- l(1)7Dk: l(1)7Dk<8> (recessive) PMID:2499512
- ab: ab<26> PMID:15363393
- l(2)45Aj: l(2)45Aj<1> PMID:10732682; l(2)45Aj<2> PMID:10732682
- vib: vib<EP651> PMID:16684816; vib<EP513> PMID:16684816
- lds: lds<Hor-D> (maternal effect) PMID:2499514; lds<HD5.5> (maternal effect) PMID:19047413; lds<HD5.1> (maternal effect) PMID:19047413; 1 more
- nkd: nkd<2> (recessive) PMID:8287799; nkd<2> (recessive) PMID:10693810; nkd<42J1> (recessive) PMID:10693810; 5 more
- Ggamma1: Gγ1<N159> (recessive) PMID:16121192
- l(2)PC4-51: l(2)PC4-51<51> (recessive)
- fs(2)al: fs(2)al<4> (maternal effect, recessive) PMID:8984096; fs(2)al<2> (maternal effect, recessive) PMID:8984096; fs(2)al<6> (maternal effect, recessive) PMID:8984096; 3 more
- prd: prd<4> (recessive) PMID:8670876; prd<4> (recessive) PMID:7873402; prd<unspecified> (recessive)
- X-103-22: X-103-22<X-103-22> (recessive)
- ed: ed<1X5> PMID:16858411; ed<2B8> (recessive) PMID:14623819
- fkh: fkh<6> (recessive) PMID:8948580; fkh<8> (recessive) PMID:28305430; fkh<5> (recessive) PMID:28305430; 5 more
- EC2394: EC2394<EC2394> PMID:16507586
- Nadk1a: Nadk1a<MI03574> PMID:34965438
- VhaM9.7-b: VhaM9.7-b<EY00644> PMID:15855386
- sauf: sauf<50> (recessive)
- MCPH1: MCPH1<Z4050> (maternal effect, recessive) PMID:17895362; MCPH1<Z1861> (maternal effect, recessive) PMID:17895362; MCPH1<Z0978> (maternal effect, recessive) PMID:17895362; 1 more
- ush: ush<E4> PMID:18773887; ush<E14> PMID:18773887; ush<E9> PMID:18773887; 9 more
- gpp: gpp<8> (recessive) PMID:15371351
- fs(1)Ya: fs(1)Ya<14-77> (maternal effect, recessive) PMID:405273; fs(1)Ya<5> (maternal effect, recessive) PMID:405273; fs(1)Ya<6> (maternal effect, recessive) PMID:405273
- reti: reti<1> (maternal effect, recessive) PMID:2492966
- brat: brat<2L-192-9> (germline clone, non-rescuable maternal effect, recessive); brat<2L-257-19> (germline clone, non-rescuable maternal effect, recessive); brat<2L-150-11> (germline clone, non-rescuable maternal effect, recessive); 3 more
- bou: bou<6Ea-2> PMID:19502482; bou<6Ea-2> (recessive) PMID:2499512
- Lapsyn: Lapsyn<zg1> (recessive) PMID:21422168
- fs(2)mel5 (female sterile (2) maternal effect lethal 5): fs(2)mel5<2> (maternal effect, recessive); fs(2)mel5<1> (maternal effect, recessive)
- cin: cin<1> (rescuable maternal effect) PMID:10394904; cin<3> (recessive, rescuable maternal effect) PMID:405273
- srp: srp<1>; srp<neo45> (recessive) PMID:8946251; srp<unspecified> (recessive); 3 more
- l(3)S004209b: l(3)S004209b<S004209b> (recessive) PMID:9409831
- l(1)TK110: l(1)TK110<1> (recessive) PMID:1516819
- mEFG1: mEFG1<II032> (recessive) PMID:21364917
- rg: rg<γ3> PMID:12072466; rg<unspecified> PMID:12072466; rg<γ6> PMID:12072466
- unc-13: unc-13<P84200> (recessive) PMID:10526334
- N: N<G0322>; N<G0235>; N<G0069>; 73 more
- RyR: RyR<E4340K> PMID:10732682; RyR<R4305C> PMID:10732682; RyR<Q3878X> PMID:10732682
- kn: kn<KN1> (recessive) PMID:9383063; kn<KN3> (recessive) PMID:9383063; kn<SA1> PMID:10704845; 5 more
- Pu: Pu<rP21> (recessive) PMID:3934035; Pu<rhd17> PMID:2500290; Pu<rWM7> PMID:2500290; 73 more
- nuf (nuclear fallout): nuf<1> (maternal effect) PMID:9477328
- vcg: vcg<1> (recessive)
- Ilk: Ilk<1> (recessive) PMID:11238456
- Su(var)205: Su(var)205<1> (maternal effect, recessive) PMID:7615663; Su(var)205<4> (maternal effect, recessive) PMID:7615663; Su(var)205<5> (maternal effect, recessive) PMID:7615663; 1 more
- plu: plu<1> (maternal effect) PMID:8313891; plu<3> (maternal effect) PMID:8313891; plu<2> (maternal effect) PMID:8313891; 1 more
- grp: grp<fsA4> (maternal effect) PMID:9214509; grp<06034> (maternal effect) PMID:9197245; grp<06034> (maternal effect) PMID:9214509; 3 more
- Fs(3)Kel: Fs(3)Kel<1> (maternal effect) PMID:2499514
- aop: aop<unspecified> (recessive); aop<EP2420> (recessive) PMID:14550529; aop<yan-XE18> (recessive) PMID:9383057; 3 more
- psq: psq<P4> (maternal effect) PMID:8306882; psq<P1> (maternal effect) PMID:8306882; psq<HK38> (maternal effect) PMID:8306882; 4 more
- mei(3)M20: mei(3)M20<1> (maternal effect) PMID:15126399
- rk: rk<11P> (recessive) PMID:10899142
- esc: esc<2> (recessive) PMID:9343430; esc<6> (recessive) PMID:1350533
- mor (moira): mor<35S1> (recessive) PMID:15454540
- M285: M285<M285> (recessive) PMID:9725840
- RpL38: RpL38<45-72> (recessive) PMID:10353901
- nab: nab<A23> (recessive) PMID:12508226
- l(2)60Df: l(2)60Df<D1199> (recessive) PMID:2127581
- smg: smg<1> (maternal effect, recessive) PMID:10488336
- wb: wb<09437> (recessive) PMID:10189378; wb<10002> (recessive) PMID:10189378
- AP-1mu: AP-1μ<SHE-11> PMID:21490149
- Su(dpp)YE10: Su(dpp)YE10<YE10> (recessive) PMID:15972466
- cav: cav<1> (male limited, recessive) PMID:21695246
- fzy: fzy<ID> (recessive) PMID:2123463; fzy<unspecified> (recessive); fzy<1> (recessive) PMID:8223258; 4 more
- Spn27A: Spn27A<1> (maternal effect) PMID:14667416
- Taldo: tal<pri-1> (recessive) PMID:17486114; tal<K40> PMID:17439302; tal<pri-3> (recessive) PMID:17486114; 3 more
- ttm50: ttm50<CRISPR> PMID:29909722
- X-157-3: X-157-3<X-157-3> (recessive)
- EC4056: EC4056<EC4056> PMID:16507586
- sev: sev<S11.Tag:MYC> (partially) PMID:9883586
- dc: dc<fs7-167> (maternal effect) PMID:9004486; dc<P58> (maternal effect) PMID:9004486
- mth: mth<Δ> (recessive) PMID:19672878
- snk: snk<3R-235-15> (germline clone, non-rescuable maternal effect, recessive); snk<3R-259-33> (germline clone, non-rescuable maternal effect, recessive)
- mtg: mtg<P2> (recessive) PMID:17901219; mtg<1> PMID:17901219; mtg<1> PMID:19235718
- l(1)G0001: l(1)G0001<G0001>
- tll (tailless): tll<le3> (partially, recessive) PMID:8808411; tll<l29> (recessive) PMID:8808411; tll<l49> (recessive) PMID:8808411; 4 more
- abd-A: abd-A<C51> (homeotic, recessive) PMID:2575516; abd-A<C26> (recessive) PMID:1979297
- l(2)45Bd: l(2)45Bd<1> PMID:10732682; l(2)45Bd<3> PMID:10732682; l(2)45Bd<2> PMID:10732682
- Awh: Awh<63Ea-G14> (recessive) PMID:7789770
- Ciao1: Ciao1<Δ60> PMID:32404863
- cgd: cgd<EH464> (recessive) PMID:8608920; cgd<EH153> (recessive) PMID:8608920
- sqd: sqd<K12> (maternal effect) PMID:7925025
- Psc: Psc<R9> (recessive) PMID:7635282; Psc<1445> (recessive) PMID:7635282; Psc<e23> (recessive) PMID:7635282; 5 more
- Fs(3)Zer (Female sterile (3) Zerind): Fs(3)Zer<1> (maternal effect) PMID:2499514; Fs(3)Zer<2> (maternal effect) PMID:2499514
- Pis: Pis<1> PMID:17151285
- sr (stripe): sr<G11> (recessive) PMID:8612588
- mbl: mbl<E27> (recessive) PMID:16394256; mbl<E27> (recessive) PMID:9520330; mbl<E16> (recessive) PMID:9520330; 3 more
- mod(mdg4) (modifier of mdg4): mod(mdg4)<T6> (recessive) PMID:7664338; mod(mdg4)<07> (recessive) PMID:15520256; mod(mdg4)<unspecified> (recessive) PMID:11024164
- gl(1)145-32: gl(1)145-32<X-145-32> (germline clone, non-rescuable maternal effect, recessive); gl(1)145-32<X-197-36> (germline clone, non-rescuable maternal effect, recessive); gl(1)145-32<X-145-32> (germline clone, maternal effect, recessive) PMID:15166158; 1 more
- ple: ple<2> PMID:12640623; ple<1> PMID:3126282; ple<4> (recessive) PMID:8100577; 3 more
- pnt: pnt<T5> (recessive) PMID:8244007; pnt<2> (recessive) PMID:8223245; pnt<Δ88> (recessive) PMID:9012496; 5 more
- 3L-211-27: 3L-211-27<3L-211-27> (germline clone, non-rescuable maternal effect, recessive)

Phenotype: lethal - all die during embryonic stage
A phenotype of a population that is the death of all animals in that population during the embryonic stage.
Identifier: FBcv:0002033
Synonyms: embryonic lethal
Parent terms: is a lethal - all die before end of first instar larval stage; is a majority die during embryonic stage
